# negative regulation of luteinizing hormone secretion

Organism: Rattus norvegicus
Source: Gene Ontology annotations
Aspect: biological process
Evidence codes: IMP mutant phenotype

Any process that stops, prevents, or reduces the frequency, rate or extent of the regulated release of luteinizing hormone.

Genes annotated directly (6):
- Oprm1 (opioid receptor, mu 1): involved in, IMP PMID:34270714
- Ucn2 (urocortin 2): involved in, IMP PMID:19193717
- Crh (corticotropin releasing hormone): involved in, IMP PMID:20663987
- Crhr2 (corticotropin releasing hormone receptor 2): involved in, IMP PMID:19193717
- Tacr2 (tachykinin receptor 2): involved in, IMP PMID:9376629
- Oprk1 (opioid receptor, kappa 1): involved in, IMP PMID:23391862

Identifier: GO:0033685
Synonyms: down regulation of luteinizing hormone secretion; down-regulation of luteinizing hormone secretion; downregulation of luteinizing hormone secretion
Parent terms: is a negative regulation of gonadotropin secretion; is a regulation of luteinizing hormone secretion
Regulates: negatively regulates luteinizing hormone secretion
